protein targeting to lysosome involved in chaperone-mediated autophagy
Danio rerio, Gene Ontology annotations

The targeting of a protein to the lysosome process in which an input protein binds to a chaperone and subsequently to a lysosomal receptor.

Identifier: GO:0061740
Parent terms: is a protein targeting to lysosome; is a protein targeting to vacuole involved in autophagy; part of chaperone-mediated autophagy
Aspect: biological process
Evidence codes: ISS sequence or structural similarity

Genes annotated directly (1):
- hspa8 (heat shock protein 8): involved in, ISS
